MP:0005217 abnormal pancreatic beta cell morphology
Mus musculus, Enrichr library MGI Mammalian Phenotype 2017

Set type: genes associated with a phenotype

Genes (38):
- Ripply3 (ripply transcriptional repressor 3)
- Cpe (carboxypeptidase E)
- Stat4 (signal transducer and activator of transcription 4)
- Sec61a1 (SEC61 translocon subunit alpha 1)
- Irs2 (insulin receptor substrate 2)
- Pttg1 (pituitary tumor-transforming gene 1)
- B2m (beta-2 microglobulin)
- Irs1 (insulin receptor substrate 1)
- Lepr (leptin receptor)
- Kl (klotho)
- Egfr (epidermal growth factor receptor)
- Crebbp (CREB binding protein)
- Gck (glucokinase)
- Akap5 (A kinase anchor protein 5)
- E2f1 (E2F transcription factor 1)
- Tle3 (transducin-like enhancer of split 3)
- Rpsa (ribosomal protein SA)
- Sidt2 (SID1 transmembrane family, member 2)
- Myd88 (myeloid differentiation primary response gene 88)
- Dnajb9 (DnaJ heat shock protein family (Hsp40) member B9)
- Fstl3 (follistatin-like 3)
- Tlr2 (toll-like receptor 2)
- Arfgef3 (ARFGEF family member 3)
- Ptpn1 (protein tyrosine phosphatase, non-receptor type 1)
- INS
- Rps6kb1 (ribosomal protein S6 kinase B1)
- Sytl4 (synaptotagmin-like 4)
- Prkcd (protein kinase C, delta)
- Dnajc3 (DnaJ heat shock protein family (Hsp40) member C3)
- Bglap (bone gamma carboxyglutamate protein)
- Mmut (methylmalonyl-Coenzyme A mutase)
- Abcc8 (ATP-binding cassette, sub-family C member 8)
- Rps6 (ribosomal protein S6)
- Gcgr (glucagon receptor)
- Neurog3 (neurogenin 3)
- Slc2a2 (solute carrier family 2 (facilitated glucose transporter), member 2)
- Lep (leptin)
- Bid (BH3 interacting domain death agonist)
